# Isoquinolin-1-amine

Organism: Homo sapiens
Source: Probes & Drugs

Targets (5):
- NOS2 (nitric oxide synthase 2): biochemical pActivity 5.34
- NOS3 (nitric oxide synthase 3): biochemical pActivity 5.85
- PLAU (plasminogen activator, urokinase): biochemical pActivity 4.3
- NCF1 (neutrophil cytosolic factor 1): cellular pActivity 3.2
- NOS1 (nitric oxide synthase 1): biochemical pActivity 5.18
